# regulation of viral life cycle

Organism: Bos taurus
Source: Gene Ontology annotations
Aspect: biological process
Evidence codes: IEA electronic annotation

Any process that modulates the frequency, rate or extent of viral life cycle.

Genes annotated directly (1):
- TRIM38 (tripartite motif containing 38): involved in, IEA

Further genes annotated to more specific terms (61):
SRPK1, HMGA2, PTGDS, IFIH1, PDE12, PPIA, LOC786363, ACP2, OAS1X, CLEC4G, APOBEC3H, TRIM11, TOP2B, KPNA2, ZNFX1, OAS1Y, CSNK2B, ZC3HAV1, N4BP1, EIF2AK2, MAVS, ISG15, LARP1, NOTCH1, NECTIN2,
APOBEC3Z1, FKBP6, TRIM62, CCL5, HMOX2, SMPD1, A0A3Q1MA43, ILF3, LOC112444847, TOP2A, TRIM17, INPP5K, AICDA, VPS4A, P4HB, CNOT7, VPS37B, TRIM6, MX1, PROX1, ARK2N, RSAD2, CXCL8, OASL, ISG20,
TYRO3, PPID, PABPC1, TRIM15, OAS2, TARBP2, LOC100139670, LOC112441484, HMOX1, SHFL, ADARB1

Identifier: GO:1903900
Parent terms: is a regulation of viral process
Regulates: regulates viral life cycle
Child terms with annotated genes: regulation of viral genome replication (43); regulation of viral entry into host cell (7); regulation of intracellular transport of viral material (1); negative regulation of viral life cycle (5); positive regulation of viral life cycle (10)
